Organism: Homo sapiens
Source: DisGeNET, all sources
Class: Neoplastic Process

Score below 0.1, mostly text-mined (15):
MUC2, RHOA, EGFR, ERBB2, MUC1, MUC3A, MUC5AC, MUC6, MYH9, KDM6A, KMT2D, ARID1A, KMT2B, PTP4A3, KMT2C

Disease: Mucinous gastric carcinoma
UMLS: C4531083
